GO term: transcriptional start site selection at RNA polymerase II promoter
Species: Caenorhabditis elegans
Database: Gene Ontology annotations
Description: Any process involved in the selection of the specific location within the template strand of an RNA polymerase II promoter for hybridization of the cognate ribonucleotides and formation of first phosphodiester bond within the nascent transcript.
Identifier: GO:0001174
Parent terms: is a DNA-templated transcriptional start site selection; part of transcription initiation at RNA polymerase II promoter
Aspect: biological process
Evidence codes: IBA biological aspect of ancestor

Genes annotated directly (1):
- ttb-1 (Transcription initiation factor IIB): involved in, IBA
